# actin cytoskeleton filament morphology variant WBPhenotype:0001354

Organism: Caenorhabditis elegans
Source: WormEnrichr library RNAi Phenotypes WormBase 2018
Set type: genes associated with a phenotype

Genes (10):
- pign-1 (GPI ethanolamine phosphate transferase 1)
- ketn-1 (Kettin homolog)
- let-413 (PDZ domain-containing protein;Protein Scribble homolog let-413)
- unc-94 (Tropomodulin)
- arx-7 (Actin-related protein 2/3 complex subunit 5)
- Y71F9AL.6 (Protein PBN1)
- dlg-1 (Disks large homolog 1)
- dyn-1 (Dynamin)
- apy-1 (Apyrase apy-1)
- lev-11 (Levamisole resistant protein 11;Tropomyosin;Tropomyosin isoforms a/b/d/f;Tropomyosin isoforms c/e)
